# mitochondrial complex IV deficiency nuclear type 9

Organism: Xenopus laevis
Source: Alliance of Genome Resources disease annotations
Evidence codes: IEA electronic annotation

A COX deficiency, infantile mitochondrial myopathy that has material basis in homozygous mutation in the COA5 gene on chromosome 2q11.

Associated genes (2):
- coa5.S (cytochrome c oxidase assembly factor 5 S homeolog): implicated via orthology, IEA based on COA5 (Hsa)
- coa5.L (cytochrome c oxidase assembly factor 5 L homeolog): implicated via orthology, IEA based on COA5 (Hsa)

Identifier: DOID:0080359
Synonyms: CEMCOX3; fatal infantile cardioencephalomyopathy due to cytochrome c oxidase (COX) deficiency-3; fatal infantile cardioencephalomyopathy due to cytochrome c oxidase deficiency 3; MC4DN9
Parent terms: is a COX deficiency, infantile mitochondrial myopathy; is a autosomal recessive disease
